mineralocorticoid biosynthetic process
Homo sapiens, Gene Ontology annotations

The chemical reactions and pathways resulting in the formation of mineralocorticoids, hormonal C21 corticosteroids synthesized from cholesterol.

Identifier: GO:0006705
Synonyms: mineralocorticoid anabolism; mineralocorticoid biosynthesis; mineralocorticoid formation; mineralocorticoid synthesis
Parent terms: is a mineralocorticoid metabolic process; is a hormone biosynthetic process; is a steroid hormone biosynthetic process
Child terms with annotated genes: aldosterone biosynthetic process (3)
Aspect: biological process
Evidence codes: IEA electronic annotation; TAS traceable author statement

Genes annotated directly (2):
- CYP11B2 (cytochrome P450 family 11 subfamily B member 2): involved in, TAS
- CYP21A2 (cytochrome P450 family 21 subfamily A member 2): involved in, TAS; IEA

Further genes annotated to more specific terms (2):
CACNA1H, CYP11B1
